superior ellipsoid commissure
Drosophila melanogaster, Alliance of Genome Resources curated wild-type expression

Commissure lying above the ellipsoid body connecting the superior medial protocerebrum (SMP), superior intermediate protocerebrum (SIP), superior clamp (SCL) and ventrolateral protocerebrum (Ito et al., 2014). It demarcates the boundaries of the ellipsoid body (superior region), SMP (inferior region), SIP (inferior region), SCL (inferior region) and inferior clamp (superior region) (Ito et al., 2014).

Identifier: FBbt:00100354
Synonyms: SEC; supra-ellipsoid body commissure
Parent terms: is a brain commissure; part of adult brain

Genes expressed here (1):
- NaCP60E (Na channel protein 60E): (adult stage, immunohistochemistry) PMID:12488978
